Organism: Mus musculus
Source: miEAA, GO Annotations indirect mature

microRNAs (56):
mmu-miR-106b-5p, mmu-miR-122-5p, mmu-miR-124-3p, mmu-miR-125b-5p, mmu-miR-129-5p, mmu-miR-133a-3p, mmu-miR-135a-5p, mmu-miR-138-5p, mmu-miR-141-3p, mmu-miR-16-5p, mmu-miR-17-5p, mmu-miR-181a-5p, mmu-miR-1897-5p, mmu-miR-199a-3p, mmu-miR-19b-3p, mmu-miR-1b-5p, mmu-miR-200a-3p, mmu-miR-200b-3p, mmu-miR-200c-3p, mmu-miR-204-5p, mmu-miR-211-5p, mmu-miR-223-3p, mmu-miR-23a-3p, mmu-miR-23b-3p, mmu-miR-24-2-5p,
mmu-miR-24-3p, mmu-miR-26a-5p, mmu-miR-27a-3p, mmu-miR-27b-3p, mmu-miR-2861, mmu-miR-291b-3p, mmu-miR-301b-3p, mmu-miR-3082-3p, mmu-miR-30a-5p, mmu-miR-30c-5p, mmu-miR-324-3p, mmu-miR-338-3p, mmu-miR-340-5p, mmu-miR-34c-5p, mmu-miR-362-5p, mmu-miR-377-3p, mmu-miR-378b, mmu-miR-425-5p, mmu-miR-451a, mmu-miR-455-3p, mmu-miR-466f-3p, mmu-miR-466m-3p, mmu-miR-466o-3p, mmu-miR-467g, mmu-miR-501-5p,
mmu-miR-5101, mmu-miR-541-5p, mmu-miR-687, mmu-miR-709, mmu-miR-758-3p, mmu-miR-9-5p

microRNA set: positive regulation of transcription from RNA polymerase II promoter involved in cellular response to chemical stimulus (GO:1901522)
